Organism: Homo sapiens
Source: Human Phenotype Ontology gene annotations

Genes with this phenotype in their diseases (51):
- MAX (MYC associated transcriptional regulator X): Hereditary pheochromocytoma-paraganglioma (ORPHA:29072, frequent)
- SCN3A (sodium voltage-gated channel alpha subunit 3): Familial focal epilepsy with variable foci (ORPHA:98820, occasional)
- DEPDC5 (DEP domain containing 5, GATOR1 subcomplex subunit): Familial focal epilepsy with variable foci (ORPHA:98820, occasional)
- ATP1A2 (ATPase Na+/K+ transporting subunit alpha 2): Alternating hemiplegia of childhood (ORPHA:2131, frequent)
- SLC25A11 (solute carrier family 25 member 11): Hereditary pheochromocytoma-paraganglioma (ORPHA:29072, frequent)
- SRSF2 (serine and arginine rich splicing factor 2): Aggressive systemic mastocytosis (ORPHA:98850, frequent); Systemic mastocytosis with associated hematologic neoplasm (ORPHA:98849, occasional)
- NF1 (neurofibromin 1): Hereditary pheochromocytoma-paraganglioma (ORPHA:29072, frequent)
- SDHD (succinate dehydrogenase complex subunit D): Hereditary pheochromocytoma-paraganglioma (ORPHA:29072, frequent); Sporadic pheochromocytoma/secreting paraganglioma (ORPHA:276621, frequent)
- MDH2 (malate dehydrogenase 2): Hereditary pheochromocytoma-paraganglioma (ORPHA:29072, frequent)
- RYR1 (ryanodine receptor 1): Exercise-induced malignant hyperthermia (ORPHA:466650, occasional)
- RUNX1 (RUNX family transcription factor 1): Aggressive systemic mastocytosis (ORPHA:98850, frequent)
- SCN9A (sodium voltage-gated channel alpha subunit 9): paroxysmal extreme pain disorder (OMIM:167400)
- ATP1A3 (ATPase Na+/K+ transporting subunit alpha 3): Alternating hemiplegia of childhood (ORPHA:2131, frequent)
- SDHB (succinate dehydrogenase complex iron sulfur subunit B): Hereditary pheochromocytoma-paraganglioma (ORPHA:29072, frequent); Sporadic pheochromocytoma/secreting paraganglioma (ORPHA:276621, frequent)
- ADGRE2 (adhesion G protein-coupled receptor E2): autosomal dominant vibratory urticaria (OMIM:125630, 9/9)
- FH (fumarate hydratase): Hereditary pheochromocytoma-paraganglioma (ORPHA:29072, frequent)
- VHL (von Hippel-Lindau tumor suppressor): Hereditary pheochromocytoma-paraganglioma (ORPHA:29072, frequent); Sporadic pheochromocytoma/secreting paraganglioma (ORPHA:276621, frequent)
- NR3C1 (nuclear receptor subfamily 3 group C member 1): Cushing disease (ORPHA:96253, occasional)
- SDHA (succinate dehydrogenase complex flavoprotein subunit A): Hereditary pheochromocytoma-paraganglioma (ORPHA:29072, frequent)
- MT-TL2 (mitochondrially encoded tRNA leucine 2 (CUN)): Alternating hemiplegia of childhood (ORPHA:2131, frequent)
- SLC1A3 (solute carrier family 1 member 3): Alternating hemiplegia of childhood (ORPHA:2131, frequent)
- SDHC (succinate dehydrogenase complex subunit C): Hereditary pheochromocytoma-paraganglioma (ORPHA:29072, frequent)
- APC2 (APC regulator of Wnt signaling pathway 2): Sotos syndrome (ORPHA:821, frequent)
- USP48 (ubiquitin specific peptidase 48): Cushing disease (ORPHA:96253, occasional)
- NPRL3 (NPR3 like, GATOR1 complex subunit): Familial focal epilepsy with variable foci (ORPHA:98820, occasional)
- HNF4A (hepatocyte nuclear factor 4 alpha): maturity-onset diabetes of the young type 1 (OMIM:125850)
- MAOA (monoamine oxidase A): Brunner syndrome (OMIM:300615, very rare)
- DLST (dihydrolipoamide S-succinyltransferase): Hereditary pheochromocytoma-paraganglioma (ORPHA:29072, frequent)
- KIF1B (kinesin family member 1B): Hereditary pheochromocytoma-paraganglioma (ORPHA:29072, frequent)
- SLC2A1 (solute carrier family 2 member 1): Alternating hemiplegia of childhood (ORPHA:2131, frequent)
- KIT (KIT proto-oncogene, receptor tyrosine kinase): Systemic mastocytosis with associated hematologic neoplasm (ORPHA:98849, occasional); Cutaneous mastocytoma (ORPHA:79455, occasional)
- CBS (cystathionine beta-synthase): classic homocystinuria (OMIM:236200, 3/3)
- NPRL2 (NPR2 like, GATOR1 complex subunit): Familial focal epilepsy with variable foci (ORPHA:98820, occasional)
- NSD1 (nuclear receptor binding SET domain protein 1): Sotos syndrome (ORPHA:821, frequent)
- ATRX (ATRX chromatin remodeler): Cushing disease (ORPHA:96253, occasional)
- ASXL1 (ASXL transcriptional regulator 1): Aggressive systemic mastocytosis (ORPHA:98850, frequent); Systemic mastocytosis with associated hematologic neoplasm (ORPHA:98849, occasional)
- TMEM127 (transmembrane protein 127): Hereditary pheochromocytoma-paraganglioma (ORPHA:29072, frequent)
- HPGD (15-hydroxyprostaglandin dehydrogenase): hypertrophic osteoarthropathy, primary, autosomal recessive, 1 (OMIM:259100)
- CBL (Cbl proto-oncogene): Aggressive systemic mastocytosis (ORPHA:98850, frequent)
- DNMT3A (DNA methyltransferase 3 alpha): Sporadic pheochromocytoma/secreting paraganglioma (ORPHA:276621, frequent)
- CACNA1A (calcium voltage-gated channel subunit alpha1 A): Alternating hemiplegia of childhood (ORPHA:2131, frequent)
- TET2 (tet methylcytosine dioxygenase 2): Aggressive systemic mastocytosis (ORPHA:98850, frequent); Systemic mastocytosis with associated hematologic neoplasm (ORPHA:98849, occasional)
- CDH23 (cadherin related 23): Cushing disease (ORPHA:96253, occasional)
- BRAF (B-Raf proto-oncogene, serine/threonine kinase): Cushing disease (ORPHA:96253, occasional)
- EPAS1 (endothelial PAS domain protein 1): Sporadic pheochromocytoma/secreting paraganglioma (ORPHA:276621, frequent)
- SCN2A (sodium voltage-gated channel alpha subunit 2): Alternating hemiplegia of childhood (ORPHA:2131, frequent)
- TP53 (tumor protein p53): Cushing disease (ORPHA:96253, occasional)
- USP8 (ubiquitin specific peptidase 8): Cushing disease (ORPHA:96253, occasional)
- RET (ret proto-oncogene): multiple endocrine neoplasia type 2B (OMIM:162300); Hereditary pheochromocytoma-paraganglioma (ORPHA:29072, frequent); Sporadic pheochromocytoma/secreting paraganglioma (ORPHA:276621, frequent)
- SDHAF2 (succinate dehydrogenase complex assembly factor 2): Hereditary pheochromocytoma-paraganglioma (ORPHA:29072, frequent)
- RHOBTB2 (Rho related BTB domain containing 2): Alternating hemiplegia of childhood (ORPHA:2131, frequent)

Further genes annotated to more specific terms (1):
ALDH2

Phenotype: Flushing
Recurrent episodes of redness of the skin together with a sensation of warmth or burning of the affected areas of skin.
Identifier: HP:0031284
Parent terms: is a Generalized abnormality of skin
Child terms with annotated genes: Facial flushing after alcohol intake (1)
